Organism: Homo sapiens
Source: Harmonizome dataset GO Biological Process Annotations 2015
Set type: biological process

Genes (4):
- ADH5 (alcohol dehydrogenase 5 (class III), chi polypeptide)
- DUSP6 (dual specificity phosphatase 6)
- GCLC (glutamate-cysteine ligase catalytic subunit)
- GCLM (glutamate-cysteine ligase modifier subunit)

Set: response to nitrosative stress
Any process that results in a change in state or activity of a cell or an organism (in terms of movement, secretion, enzyme production, gene expression, etc.) as a result of a nitrosative stress stimulus. Nitrosative stress is a state often resulting from exposure to high levels of nitric oxide (NO) or the highly reactive oxidant peroxynitrite, which is produced following interaction of NO with superoxide anions. (Gene Ontology, GO_0051409)
Link: http://amigo.geneontology.org/amigo/term/GO:0051409
